Organism: Homo sapiens
Source: miEAA, NPInter mature

microRNAs (73):
hsa-miR-106a-3p, hsa-miR-106b-3p, hsa-miR-130a-3p, hsa-miR-130b-3p, hsa-miR-138-2-3p, hsa-miR-148a-3p, hsa-miR-148b-3p, hsa-miR-152-3p, hsa-miR-17-3p, hsa-miR-191-3p, hsa-miR-205-3p, hsa-miR-205-5p, hsa-miR-20a-3p, hsa-miR-20b-3p, hsa-miR-301a-3p, hsa-miR-301b-3p, hsa-miR-302a-3p, hsa-miR-302b-3p, hsa-miR-302c-3p, hsa-miR-302d-3p, hsa-miR-302e, hsa-miR-30a-3p, hsa-miR-30b-3p, hsa-miR-30c-1-3p, hsa-miR-30d-3p,
hsa-miR-30e-3p, hsa-miR-3170, hsa-miR-324-3p, hsa-miR-328-3p, hsa-miR-33a-3p, hsa-miR-33b-3p, hsa-miR-372-3p, hsa-miR-373-3p, hsa-miR-376c-3p, hsa-miR-378a-5p, hsa-miR-4268, hsa-miR-4290, hsa-miR-4295, hsa-miR-454-3p, hsa-miR-4644, hsa-miR-490-3p, hsa-miR-495-3p, hsa-miR-501-3p, hsa-miR-502-5p, hsa-miR-506-3p, hsa-miR-517b-3p, hsa-miR-519a-3p, hsa-miR-519b-3p, hsa-miR-519c-3p, hsa-miR-519d-3p,
hsa-miR-520a-3p, hsa-miR-520b-3p, hsa-miR-520c-3p, hsa-miR-520d-3p, hsa-miR-520e-3p, hsa-miR-526b-3p, hsa-miR-542-3p, hsa-miR-548c-3p, hsa-miR-548d-3p, hsa-miR-548p, hsa-miR-548q, hsa-miR-548x-3p, hsa-miR-562, hsa-miR-570-3p, hsa-miR-586, hsa-miR-590-3p, hsa-miR-609, hsa-miR-658, hsa-miR-6884-5p, hsa-miR-7-1-3p, hsa-miR-7-2-3p, hsa-miR-93-3p, hsa-miR-95-3p

microRNA set: CEP164
